Complete atrioventricular septal defect-tetralogy of Fallot
Homo sapiens, Orphanet rare diseases and associated genes

Identifier: ORPHA:99068
Parent terms: is a Complete atrioventricular septal defect

Associated genes (3):
- CRELD1 (CRELD disulfide isomerase 1): major susceptibility factor, PMID:12632326 PMID:15096951
- GATA4 (GATA binding protein 4): disease-causing germline mutation(s), PMID:18672102 PMID:17643447
- NR2F2 (nuclear receptor subfamily 2 group F member 2): major susceptibility factor, PMID:24702954
